TBCK (TBC1 domain containing kinase)
Homo sapiens, KEA3, STRING library

Content: functional partners from STRING

Associated proteins (314):
ACTR3B, TBC1D15, SNX21, BLTP3B, ANKFY1, PRC1, TBC1D1, DEGS2, EPB41L4A, TST, ABHD12, FRYL, ZNF335, SBK2, MYO1H, SMC4, MYO15A, CEP135, RAB43, SGSM2, RAB6C, HADH, ARV1, PDE8A, PDE2A,
TBC1D8B, TBC1D22A, TBC1D24, TUBA3E, SMC2, PLCL2, NOP10, PLD5, SGSM3, CCDC77, FAM156B, TBC1D3, FAM156A, PCDHB4, NUF2, UNC119B, FAM114A1, FAAH2, PROCA1, RABGAP1L, TBC1D17, TBC1D10B, RAB9A, TBC1D10A, MED21,
CCDC61, FBXW11, RPL7L1, PARVA, PDE1A, CETN2, C2orf78, PDE6C, TBC1D19, RAB7B, CIMAP3, PDCD2, TYMS, RAB7A, TEX14, KIF11, GORAB, FERRY3, NBEAL2, TBC1D13, TBC1D3D, POMK, VPS50, MOB3C, TAF6,
ESPL1, ARL1, LARP1B, TBC1D12, FRY, SLC5A7, PIK3R4, IYD, NRBP1, RAB6B, RAB41, OCRL, CETN3, MOSPD3, ARAP2, CHAF1B, PCDHB15, TBC1D31, SYNJ2, GEMIN4, CCZ1B, SPDL1, GGCX, SCYL3, ARFGEF1,
ITSN2, ASAH2B, LATS2, DPH1, ZNF674, SGSM1, DNAH3, NIM1K, NEK5, FARP2, SCYL1, PPIH, MOB1B, A1BG-AS1, ADAT1, CC2D1A, TBCE, NME6, TBC1D2B, MTSS2, NSMAF, SPTSSA, DYRK1B, TMEM92, EPN1,
CLTCL1, PTRH2, VAMP7, TBC1D10C, AHRR, TBC1D21, OR4D10, PLEKHM3, PAPSS2, NEK10, CCDC186, USP6, SYBU, TBC1D2, FAHD1, PASK, TBC1D9B, NFYA, SLC16A13, GALNT9, DHFR2, STK38L, MOSPD1, MATN4, TSEN15,
PLA2G12A, BLTP3A, WDR48, CEP120, PDPR, B9D1, CDCA7L, SLC16A11, RAB6A, PLCH1, TBCD, PAFAH2, DACH2, PMFBP1, SGMS2, MOB3A, ZMAT4, PIK3C2G, UNC119, LAMA4, FHIP1B, FARP1, INPP4A, PI4K2B, KCTD3,
MAP3K8, CETN1, INPP1, TTBK2, TPX2, SCAPER, MYO1C, SYDE2, PPP1R21, IL6R, TSPYL2, ZNF438, OFD1, LRRFIP2, RBSN, HASPIN, TBC1D9, RABGEF1, ISM1, PLD4, ASPM, DYRK2, NUP107, MOB3B, UCK2,
APOL6, ANKLE2, RAPGEFL1, PIK3C2B, PKDCC, XRRA1, VPS13D, CCDC88C, POC1B, CYP2U1, SYNRG, ARHGAP32, STAM, CCZ1, PDE6D, GALNT17, WDR93, TBC1D7, TBC1D14, TBC1D3B, NCAPH, CHMP5, ISCA2, HGSNAT, SKA1,
MTOR, DPEP3, RIGI, GDI2, WDR89, PDE6A, TBC1D8, FAM114A2, TBC1D5, DHFR, TINAG, RMC1, WDR90, DYNC1LI2, DCLK2, MCM3AP, SLC13A2, KLHL1, SBK3, NBEAL1, USP6NL, RAB9B, PDE6G, TBC1D23, FAM177A1,
SPTLC3, TBC1D20, MOB1A, DMBX1, CYP46A1, VRK1, MERTK, POC1A, FASTKD5, RAB3GAP1, NCAPG, MCF2L, CDC6, CLHC1, PLA2G12B, THSD4, CROT, KIF1A, PTPN23, TMPRSS9, ARFGEF2, DPEP1, MOB2, SEC24D, GRTP1,
WDFY1, ELOVL6, EVI5, OLFM1, GDI1, TCP10L, STK38, PPP1R3A, SLC25A24, RFTN2, PIK3CD, PAPSS1, MACROD2, CDC16, TBC1D16, WRAP73, RABEP1, PACRG, TBC1D30, TP53RK, SLC12A9, RNPEPL1, LATS1, ABTB1, FAM120AOS,
P4HA2, ZNF777, FHIP1A, ZNF559, WDR47, TBC1D22B, KIF13A, COPB1, BLTP1, PTH2R, CDIPT, STK24, SPTSSB, XIRP1
